ADAMTS15 (Homo sapiens): relations recorded in curated interaction databases

ADAMTS15 interacts with CCL3 (BioGRID) [PMID 33961781]; HNRNPH1 (BioGRID) [PMID 26760575]; LINC00839 (BioGRID) [PMID 30631154]; NOTCH2 (BioGRID) [PMID 33961781]; PDGFRA (BioGRID) [PMID 33961781]; RNF123 (BioGRID) [PMID 29676528]; ST14 (BioGRID) [PMID 33961781]; VIRMA (BioGRID) [PMID 29507755].